Transcription factor: E2F5 (E2F transcription factor 5)
Species: Homo sapiens
Database: ChEA3 tissue library, breast
Content: genes co-expressed with the factor in samples of this tissue

Co-expressed genes (300):
ATP6V0A2, ZNF490, C17orf75, ZNF250, MTO1, ZNF585A, ZFP30, MACROD2, RP11-286N22.8, ZNF829, CACNG8, CSPG4P12, ZNF850, TMEM67, FRMPD1, SLC35E3, SCAI, TMEM116, CCDC150, ZNF506, METTL2B, XRCC2, ZNF665, FBXO22, PLCXD1,
RAD51D, FAM182B, KIAA1958, SMG1P7, GRIN3A, GPR137C, CELA2A, ZNF793, RSPH10B, MMS22L, MAPKAPK5, RSPH10B2, CCDC125, VASH2, ZNF568, DLEU1, ZNF8, ZNF7, ZNF445, CATSPERG, KLHDC8A, MEIOC, UBXN2A, STAR, ZNF519,
ZNF674, NAA25, RP11-815J4.5, VSIG1, ZYG11A, TSEN2, RASEF, IDO2, AC092646.1, TMEM236, TTC34, HINFP, ZNF233, GPR63, QTRT2, PCDHA9, ZNF285, XPNPEP3, OLA1P3, ZRANB3, HYAL4, ZFP14, ZNF70, SLCO1A2, ARL10,
ZNF891, SIRT5, ALG11, ZNF253, ZNF385C, ACOT11, IGDCC3, CNKSR3, ZNF765, ZNF724, FERRY3, IZUMO1, TMEM192, CASP16P, TSPAN10, ETFBKMT, LRIG2, ZNF780A, CES3, ZNF431, ZNF430, OR7D2, FGF13, ZKSCAN3, C2orf92,
FBXO24, CEP78, DFFB, ZNF639, ZNF566, IRAK1BP1, BARHL2, FAM153B, AICDA, NARF, KATNAL2, ZNF726, RP11-382D8.5, MAGEB10, NMNAT1, COA7, ZNF549, ADGRG2, ZNF605, CYP3A5, THAP6, HOXB13, ABHD18, ZNF623, INTS6,
MDH1B, CCDC163, RP11-169L17.3, ZNF714, ZNF483, CYB5R5, DPY19L2P2, CPSF2, KCNJ14, ZNF527, ZNF383, C2CD3, SETP21, REG3A, SPRYD4, TYW5, L3MBTL1, MSH5, C5AR2, TRIM72, OAZ3, CA5A, FBXL2, TPTE2P2, USP46,
ZNF562, BCL2L14, IGKV1OR2-1, FBXW10, LRMDA, WTIP, DUX4, ZNF37BP, MORN3, ZC3H14, SHPRH, CLN5, RP11-12A20.6, SMAD2, SPINK1, ZNF440, ERVW-1, PTGR2, RP11-452D2.2, BNIP3P37, FBXL18, OTOP1, RP11-12A20.7, HYKK, TCEANC2,
ZNF675, ZNF225, RP11-308D16.2, ZNF101, RP11-496I2.7, DET1, STXBP4, RP11-216M21.1, CTD-3088G3.8, DRAXIN, ANKRD62, CEACAM22P, ZNF439, CCR9, ESYT3, ABRAXAS1, KIAA0825, PIF1, CHST6, LIN28A, CACNB4, SPEF2, CA14, LRRTM3, UNC80,
MYT1L, KLRD1, HCRTR1, AGO2, DTWD1, CTD-2554C21.2, SLC16A10, GADL1, TCF23, CHD7, ZNF619, LRTOMT, SENP8, DUX4L19, NOPCHAP1, LRRC37A9P, UBE2Q2P2, PIWIL3, SLC30A4, AC090945.1, NAA16, RP11-320N7.1, BMPR1A, ZNF345, ZNF470,
DDX50P1, ZNF670-ZNF695, ATP2B2, KCNG4, ESCO2, SLC2A11, ARHGAP11B, AKAP5, CA5B, ZNF713, KHDC1, OTUD7A, LRRC57, SMIM8, PATE4, ZGRF1, RBM28, C12orf60, KIF6, ZNF93, DNAH7, CTC-281F24.3, FBXO48, CCNB3P1, RNFT2,
RHEX, L3MBTL4, ATP1B4, CC2D2A, RP11-93I21.2, DHODH, RP3-449O17.1, TIGD1, RP11-356I18.1, TPM3P9, STMN4, RPS6KL1, DDX19A, GOLGA6L6, LIX1, MIR9-1HG, PRLHR, ZNF429, IHO1, RP11-390M11.1, ATXN3, CTCFL, HAVCR1, OPRK1, CCDC30,
LINS1, ZSCAN2, LCLAT1, RPL23AP87, NDE1P2, ZNF556, OTUD7B, LINC02210, SIMC1, CTD-2245F17.3, SAPCD2P2, MED9, FAM227A, CLLU1, GRID2, RP11-804M7.1, FSD2, CLEC4M, RP11-259G18.1, ZNF554, ZNF766, ZNF611, ACVR2B, RP11-323K10.1, RNF212
